Set: MP_SMALL_MAXILLA
Species: Mus musculus
Database: MSigDB 2026.2.Mm, Mammalian Phenotype Ontology
Description: reduced size of the upper bony framework of the mouth where the superior teeth are held
Exact source: MP:0004540

Members (60):
Alx1, Arid5b, Arsb, Bcl11b, Bmp5, Chst11, Col2a1, Crebbp, Crkl, Dlx5, E330023G01Rik, Fgf18, Fgfr2, Fuz, Gad1, Gas1, Gata3, Gja1, Gli2, Hnrnph2, Hoxa3, Hras, Hyal2, Ift140, Kcnj2,
Kmt2d, Lmna, Ltbp1, Ltbp3, Memo1, Mir140, Mmp14, Mmp2, Msx1, Nedd4, Npr2, Pax7, Pfas, Phex, Pkdcc, Prdm16, Rogdi, Rspo2, Satb2, Schip1, Sh3pxd2b, Six1, Slc39a13, Sox11, Sox9,
Sp8, Tcof1, Tfap2a, Tiparp, Tmem107, Trp63, Trps1, Wdr19, Zeb1, Zic3
